Organism: Homo sapiens
Source: Harmonizome dataset CTD Gene-Chemical Interactions
Set type: chemical
Association: gene-chemical associations by manual literature curation
Measurement: association by literature curation

Genes (37):
ACE, ALB, AOC1, BAX, BCL2, CASP9, CAT, CAV1, CD34, CFTR, COL3A1, CREB1, CXCR2, FCER2, GFAP, IFNG, IL1B, LPA, MAPK1, MAPK3, MMP2, MMP9, MPO, MT-CO1, NOS2,
NOS3, NQO1, PLAT, PTGS2, S100B, SERPINE1, SOD1, SOD2, STAT1, TH, TNF, TNFRSF1A

Gene list: pimagedine
Link: http://ctdbase.org/detail.go?type=chem&acc=C004479
